Relations of Homo sapiens GHSR in curated interaction databases, through Pathway Commons

GHSR interacts with CORT (HPRD) [PMID 11227737]; DRD1 (IntAct/BioGRID) [PMID 27129257]; GHRL (HPRD) [PMID 10604470]; HCRTR1 (IntAct) [PMID 28717967]; HTR2C (IntAct) [PMID 25727097]; LEAP2 (BioGRID) [PMID 32803260]; LEPR (IntAct) [PMID 28717967]; OXTR (IntAct) [PMID 30582955]; SIGMAR1 (IntAct/BioGRID) [PMID 29876881].